M13.12 Inflammation
Homo sapiens, BloodGen3 blood transcription modules

Module aggregate: A35
Method: co-expression across 16 blood transcriptome conditions

Genes (55):
ANXA3, KCNJ15, CST7, AIM2, CA4, CYSTM1, NLRC4, IL18R1, LIMK2, PROK2, ZNF438, LILRA5, H2AC18, LOC153561, CLEC4D, TNFAIP6, PGS1, S100A12, GYG1, USB1, TLR5, VNN1, LMNB1, IL18RAP, HPSE,
MMP9, MCEMP1, LOC648984, IL1RN, F5, SLC26A8, HS.150808, HS.407903, LOC728519, B4GALT5, RGL4, HK3, FOLR3, KLHL2, LIN7A, ACSL1, CEACAM1, H2AC20, SIGLEC5, DSC2, ALPL, PFKFB3, ADM, SIPA1L2, LOC440731, FCGR1BP,
SLC22A4, IRAK3, FCGR1A, DYSF
